Gene set: Cervical_spine
Species: Homo sapiens
Database: Enrichr library Jensen TISSUES
Set type: genes or proteins expressed in a tissue or cell type
Resource: http://tissues.jensenlab.org/

Genes (34):
AAAS, ADCK2, ALG9, ARMC1, ASRGL1, AVPR2, B2M, BMP2, C12orf75, CD55, COL6A1, CRP, EVC2, GALNS, GALNT3, HSF4, IDH1, IDH2, IVD, JAG1, KANTR, LAX1, MLKL, MRAP, ONECUT2,
ONECUT3, PARPBP, PDGFB, PGRMC1, SACS, SELENON, SLC22A4, TMTC1, WRNIP1
